Organism: Homo sapiens
Source: Gene Ontology annotations
Aspect: molecular function
Evidence codes: IDA direct assay; IMP mutant phenotype

Genes annotated directly (1):
- NTRK1 (neurotrophic receptor tyrosine kinase 1): enables, IMP PMID:1281417; IDA PMID:15488758

GO term: nerve growth factor receptor activity
Combining with nerve growth factor (NGF), to prevent apoptosis in neurons and promote nerve growth, or to initiate a change in cell activity.
Identifier: GO:0010465
Synonyms: beta-nerve growth factor receptor activity; NGF receptor activity
Parent terms: is a neurotrophin receptor activity
